Gene set: Synthesis of ceramides and 1 deoxyceramides
Species: Homo sapiens
Database: Harmonizome dataset WikiPathways Pathways 2024
Link: https://www.wikipathways.org/pathways/WP5194.html
Set type: pathway
Association: protein-pathway associations from curated pathways
Measurement: association by literature curation

Genes (22):
SPHK1, CERS6, SGMS2, A4GALT, UGT8, B4GALNT1, DES, ASAH1, CERK, SPTLC1, CERS5, SGMS1, CERS4, B4GALT1, UGCG, CERS1, CERS2, A3GALT2, CERS3, B3GNT5, KDSR, DGAT1
